Transcription factor: ZFP69 (ZFP69 zinc finger protein)
Species: Homo sapiens
Database: ChEA3 tissue library, heart
Content: genes co-expressed with the factor in samples of this tissue

Co-expressed genes (300):
COP1, WASHC3, EAF2, PFN4, LYG1, ARPC4-TTLL3, INMT-MINDY4, ZHX1-C8orf76, C10orf95, AC008074.1, CHURC1-FNTB, AC002985.3, RBM34, IFT54, ZNF18, RP11-1012A1.4, CATSPER3, ZFP91-CNTF, TSNAXIP1, ZNF222, SKAP1, IGLV8-61, NOX3, TSEN2P1, RP1-101G11.2,
CEACAM21, CRTAM, PSME1, CCDC158, AQP7P3, IGHV5-51, TSKS, RP11-793H13.10, LRRC34, NPM2, PPP1R36, CFAP161, AC084219.2, DNAAF11, PRRG2, PMF1-BGLAP, PRIMPOL, IL36R, ZNF670, EHF, ZMYND15, CCDC47, CCDC62, MCF2, FCRL1,
KRABD1, ZIM2, KIF19, TRAPPC13, CNTN2, C1orf54, VWA3A, TSLIG2, LHX9, THSD7B, CAPN14, ZNF182, PEX11G, C8G, ZNF622, GDPD1, RAD51C, PACRGL, INTS8, CES1P1, CEP19, NSMCE2, INTS9, S100A2, FAM81B,
CD247, WDR49, AIMP1, ATOX1, AURKC, COX7A1, CTD-2027I19.2, PSME3, FSAF1, EFHB, SLC25A3, TREM2, TTC21A, LIPT2, CDKN3, CD3E, ZNF846, DMC1, AGMO, HCST, BTBD8, RP5-874C20.8, COX7A2, LY86, IFT74,
PLA2G12B, CSDE1, PARD6A, ANGPTL5, CALCR, NPY5R, DZANK1, ELL3, GLT1D1, ASIC4, SAAL1, LRRC27, ZNF143, ADAMTS7P1, RP11-762I7.5, SHLD1, GLMN, MTMR14, UPF2, ZNF223, FAM149A, SLC4A1AP, CYP7B1, EIF1, ALOX15B,
HDDC2, EBNA1BP2, UTP15, SPIN2B, IMPACT, SPA17, ZCWPW1, CDKN2AIP, ZNF461, RUNDC3B, TMEM63C, CRYZ, EXOC3L4, ALKBH8, RNASEH2B, GDAP1, ZFP1, TTC13, PEX3, RAP1A, PPP1R21, PSMB7, MTM1, MRPS22, PRPF4,
MAGOH, NSL1, NUDT6, MRPL47, ZNF653, DPEP2, TXNRD3, SLC35G1, GET3, ACTR5, ANKDD1A, DCAF6, DTX2P1, CA9, VIP, CFAP36, WSCD2, TBC1D10C, HAUS8, MIER1, TDRD7, ZBTB14, ETFDH, HDAC8, RBAK-RBAKDN,
HEXIM2, TFB2M, LRRC23, WDR25, MPL, SLC15A1, PCDH19, FRRS1, UBE2K, KHK, MLH1, KLHDC9, ZNF576, MAT2B, ZNF34, MBIP, PLS1, ENPP5, SCGB2B2, MSL3, PNPLA4, NUP88, NOP10, MBD2, PAK1IP1,
FAM13C, IL2RB, CCDC167, MTIF3, THYN1, ASIP, PTS, INTS14, PTCD3, KLHDC1, MPHOSPH6, NHEJ1, PSAP, SIRAL1, DNAJC24, PIWIL4, ENOX1, CHURC1, UCP1, ASB14, DCPS, METTL4, MRPS15, COG2, NFKB1,
UBE2M, ZNF696, BIVM-ERCC5, C11orf52, ZNF2, TRNAU1AP, RIOK2, PARP6, TMEM39B, MORN1, DCLRE1C, NEK11, ANO4, LRP5L, MAP7D1, ZNF45, SH2D2A, CLNS1A, BCCIP, ZFYVE21, MIOS, IL20RA, MYL2, TRMT61B, DNAJA2,
LARP7, AMN1, THUMPD2, HSPA4, RP11-343C2.11, MTRR, AC007192.4, TRIM21, DYRK4, CD81, UFSP2, MUSK, ZNF346, ZNF285, UBE2F, IL34, SGK2, TOP6BL, ZNF879, GTF3C3, ALKBH3, RASGRP4, TTC12, FLT3LG, VBP1,
RMC1, TTC16, ACAD11, USP48, SLC10A7, MYRFL, IL18RAP, ELP3, POLE2, CTNNBL1, NSMAF, TOR1AIP1, GLRX3, S100A6, RNF130, DLGAP3, FBXL5, ZNF530, TMCO6, PAK3, SNRPD2, RWDD3, SLC9A5, CRHR2, TMEM217
